Organism: Homo sapiens
Source: Harmonizome dataset LOCATE Curated Protein Localization Annotations
Set type: cellular component
Association: protein-cellular component associations from low-throughput or high-throughput protein localization assays
Measurement: association by data aggregation

Genes (47):
ABCC6, AJAP1, APP, AQP3, AQP4, ATP5F1B, CD44, CD58, CDH1, CDH2, CDH5, CHRM3, EGFR, GUCY2C, HEPH, HTR1A, ICAM2, IL6R, KATNAL2, KCND2, KCNJ10, KCNJ15, KCNJ4, M6PR, MAP4K2,
MOG, NGFR, PDXDC1, PKD1, SCNN1A, SLC10A1, SLC12A2, SLC14A2, SLC15A1, SLC16A1, SLC22A2, SLC30A5, SLC34A2, SLC38A4, SLC4A4, SLC5A1, SLC7A10, SLCO1B1, STXBP2, TSC2, UPK3A, ZKSCAN8P1

Gene list: plasma membrane region
A membrane that is a (regional) part of the plasma membrane. (Gene Ontology, GO_0098590)
Link: http://locate.imb.uq.edu.au/searchpages/HumanGO:0098590.shtml
